ovarian dysgenesis 2
Mus musculus, Alliance of Genome Resources disease annotations

A 46 XX gonadal dysgenesis that has material basis in mutation in the BMP15 gene on chromosome Xp11.

Identifier: DOID:0080494
Synonyms: BMP15-RELATED DISORDER; hypergonadotropic ovarian dysgenesis, X-linked; hypergonadotropic ovarian failure due to ovarian dysgenesis; ODG2
Parent terms: is a X-linked monogenic disease; is a 46 XX gonadal dysgenesis
Evidence codes: IEA electronic annotation

Associated genes (1):
- Bmp15 (bone morphogenetic protein 15): implicated via orthology, IEA based on BMP15 (Hsa)
